Organism: Homo sapiens
Source: MSigDB 2026.2.Hs, GO biological process

Members (10):
ARHGEF2, CLN3, EFHD1, EPO, LETM1, MICU1, MLC1, PTGS2, SLC25A23, YBX3

Gene set: GOBP_REGULATION_OF_RESPONSE_TO_OSMOTIC_STRESS
regulation of response to osmotic stress
Exact source: GO:0047484
